Gene set: Complement cascade
Species: Homo sapiens
Database: Harmonizome dataset Reactome Pathways 2024
Link: https://reactome.org/PathwayBrowser/#/R-HSA-166658
Set type: pathway
Association: protein-pathway associations from curated pathways
Measurement: association by literature curation

Genes (61):
- C5AR2 (complement C5a receptor 2)
- PROS1 (protein S)
- CFHR2 (complement factor H related 2)
- CD59 (CD59 molecule (CD59 blood group))
- CFP (complement factor properdin)
- CPN2 (carboxypeptidase N subunit 2)
- C5AR1 (complement C5a receptor 1)
- LOC102723407 (immunoglobulin heavy variable 4-38-2-like)
- MBL2 (mannose binding lectin 2)
- C4A (complement C4A (Chido/Rodgers blood group))
- C8B (complement C8 beta chain)
- C4BPB (complement component 4 binding protein beta)
- C2 (complement C2)
- FCN2 (ficolin 2)
- C1S (complement C1s)
- CFH (complement factor H)
- CD46 (CD46 molecule)
- C1QC (complement C1q C chain)
- C1QB (complement C1q B chain)
- C1R (complement C1r)
- C5 (complement C5)
- GZMM (granzyme M)
- FCN1 (ficolin 1)
- CFHR5 (complement factor H related 5)
- CLU (clusterin)
- C4B (complement C4B (Chido/Rodgers blood group))
- C7 (complement C7)
- IGLL5 (immunoglobulin lambda like polypeptide 5)
- COLEC10 (collectin subfamily member 10)
- MASP2 (MBL associated serine protease 2)
- IGH (immunoglobulin heavy locus)
- CD55 (CD55 molecule (Cromer blood group))
- CPB2 (carboxypeptidase B2)
- IGL (immunoglobulin lambda locus)
- C3 (complement C3)
- CFD (complement factor D)
- CD19 (CD19 molecule)
- VTN (vitronectin)
- CFB (complement factor B)
- C9 (complement C9)
- C6 (complement C6)
- CD81 (CD81 molecule)
- C3AR1 (complement C3a receptor 1)
- CFI (complement factor I)
- C8A (complement C8 alpha chain)
- C8G (complement C8 gamma chain)
- CRP (C-reactive protein)
- CFHR3 (complement factor H related 3)
- CR1 (complement C3b/C4b receptor 1 (Knops blood group))
- SERPING1 (serpin family G member 1)
- CFHR1 (complement factor H related 1)
- C1QA (complement C1q A chain)
- MASP1 (MBL associated serine protease 1)
- CPN1 (carboxypeptidase N subunit 1)
- C4BPA (complement component 4 binding protein alpha)
- ELANE (elastase, neutrophil expressed)
- F2 (coagulation factor II, thrombin)
- FCN3 (ficolin 3)
- COLEC11 (collectin subfamily member 11)
- CR2 (complement C3d receptor 2)
- CFHR4 (complement factor H related 4)
